Organism: Homo sapiens
Source: Enrichr library ARCHS4 TFs Coexp
Set type: genes whose expression correlates most with the named gene across public RNA-seq samples
Resource: http://amp.pharm.mssm.edu/archs4

Genes (299):
KCNN1, CDH2, NINL, GTF2IP1, TAF1, DGKI, TTL, MAGED4B, TCEAL9, ZNF704, HES5, DIPK1C, NPAS3, SIGLEC11, PTN, OPHN1, CNTFR, NKAIN4, IFT81, IL17RD, ENKUR, LYPD1, KIF1B, MSX1, POU3F4,
HSPA1A, COL4A6, RGMA, CAMK2D, FSD1L, LRRN1, E2F3P2, IRAK1BP1, GRIK4, DPYSL3, EDNRB, EFNB2, SULF1, KCNK10, PSMA2P1, SNCAIP, CCDC181, IRX1, ADCYAP1R1, GPM6B, CFAP107, SEMA6A, NR2F1, ARNT2, ILDR2,
NIN, PMP2, SOX9, PTPRS, PARD3B, NTM, AK7, NCAM1, TOX3, MAP2, SHC3, SEPTIN3, AC093166.3, ZNF678, RCN2, TOMM20L, ZFP36L1, DACH1, RAP2A, IDI1, MRPL42P4, HACE1, SOX2, IQCK, AUTS2,
GPC5, QKI, ZNF532, RP11-198M15.1, BRWD1, MIB1, VEPH1, ADGRG1, RP11-249L21.4, ANKRD36BP1, PTCH1, RUFY3, ZNF815P, PSPN, MSMO1, SPAG9, EPHB1, MSANTD1, FGFR2, SCRG1, PPP2CB, NEO1, GLDCP1, CRISPLD1, CCN2,
RFX4, ST8SIA1, ZDBF2, BEX3, MPDZ, NTN1, IRX2, LRRC9, ATRX, PHLPP1, SMOC1, GAREM2, ARRDC4, CYP4F24P, RP11-52B19.1, MID1, LRIG1, NEK5, FZD1, PLPP3, NCAN, HCG22, ABI2, MMD2, SPON1,
MAPK4, ZNRF4, ZNF569, PYGO1, SALL1, RND2, ZNF251, ZFAND2A, C14orf132, RP3-406A7.3, CPNE2, CETN2, RBM41, FABP5, ZNF738, PCDHB10, SLC15A2, EMC3-AS1, RP11-613H2.2, NTRK2, CFAP68, CFAP52, OR2H2, OLIG2, FAM181B,
NKX6-1, ABAT, MAGI1, ADGRV1, FZD3, TOB2, SRGAP3, MRPS21P8, ENTREP1, PCDHGC3, CTNND2, TRIM9, PARD3, LCE1E, MARCKSL1, KAZN, ATP1B2, SOX21, GOLM1, SC22CB-1E7.1, PCDH7, C2orf72, ANKFN1, MAGEL2, LIX1,
ZBTB10, RP3-497J21.1, STOX2, NF1P8, HEY1, PHYHIPL, CADM4, DNAJB1, VANGL2, HSPH1, MYEF2, NDFIP1, TENM4, TOP2A, DDR1, SEMA5B, MASP1, HOOK3, ARRDC3, CNN3, SDK2, SOX1, KCNJ10, DTX4, TTYH1,
NAP1L6P, HEY2, TMEM47, TPM3P8, KCNN3, CDON, KIF21A, SYNE2, DTNA, KCND3, SYT11, AK6P1, APCDD1, NLGN3, SOX8, TSPAN3, LIPG, AC007041.2, CACHD1, BAG3, NAB1, PSMD12P1, FMN2, FBXO6, FAT3,
RNF144A, ADGRL3, PBX1, DCLK1, JAM2, JUN, MIR1915HG, SLIT2, FIBIN, TMEM167B, ZSCAN18, HMGB1P16, TRIM2, RP11-229A12.2, DCLK2, MDH1B, SPIRE1, FGFBP3, TMEM231, PTPRD, SCD5, SEZ6L, ADGRB3, DMRTA2, ADGRA1,
PATZ1, ADCY8, MBD5, ARHGEF40, FABP7, VCAM1, LIFR, HSP90AA1, SLC1A3, DYNC1LI2, NES, CSPG5, RP5-877J2.1, TMEM178B, POU3F3, MLF1, POU3F2, HES1, FANCD2P2, DBX2, BCAN, HMGCS1, EN2, FEZ1, SLIT1,
CDO1, BMP7, GABARAPL2, AADACL2, ZBTB20, CACNG7, TUBB2B, TTC6, SLC25A16, RP1-179P9.3, NALF2, SPARCL1, UBL3, SASH1, GRM3, RASSF10, LRRC49, CHST3, GTF2IRD1P1, RFX3, CCDC146, SETBP1, MTHFD2L, SIPA1L2

Gene list: ID4 human tf ARCHS4 coexpression
